Pitt-Hopkins-like syndrome 2
Xenopus laevis, Alliance of Genome Resources disease annotations

A syndromic intellectual disability characterized by developmental delay and intellectual disability with many patients also displaying infantile hypotonia and autistic features that has material basis in compound heterozygous or homozygous mutation in the NRXN1 gene on chromosome 2p16.3.

Identifier: DOID:0111332
Synonyms: NRXN1-RELATED SEVERE NEURODEVELOPMENTAL DISORDER-MOTOR STEREOTYPIES-CHRONIC CONSTIPATION-SLEEP-WAKE CYCLE DISTURBANCE; PTHSL2
Parent terms: is a autosomal recessive disease; is a syndromic intellectual disability; is a Pitt-Hopkins syndrome
Evidence codes: IEA electronic annotation

Associated genes (2):
- nrxn1.S (neurexin 1 S homeolog): implicated via orthology, IEA based on NRXN1 (Hsa)
- nrxn1.L (neurexin 1 L homeolog): implicated via orthology, IEA based on NRXN1 (Hsa)
